Holothuria tubulosa: curated Gene Ontology annotations
Source: UniProt-GOA
Evidence codes: ISS sequence or structural similarity

protein-containing complex binding (molecular function, GO:0044877)
- P48557 (Histone H2B): enables, ISS (has input NuA4 histone acetyltransferase complex)
